MP:0002765 short fibula
Mus musculus, Enrichr library MGI Mammalian Phenotype 2017

Set type: genes associated with a phenotype

Genes (18):
- Col2a1 (collagen, type II, alpha 1)
- Evc2 (EvC ciliary complex subunit 2)
- Fgf9 (fibroblast growth factor 9)
- Gdf5 (growth differentiation factor 5)
- Gli2 (GLI-Kruppel family member GLI2)
- Gli3 (GLI-Kruppel family member GLI3)
- Ift172 (intraflagellar transport 172)
- Ihh (Indian hedgehog)
- Lnpk (lunapark, ER junction formation factor)
- Nppc (natriuretic peptide type C)
- Phex (phosphate regulating endopeptidase homolog, X-linked)
- Prrx1 (paired related homeobox 1)
- Ror2 (receptor tyrosine kinase-like orphan receptor 2)
- Rspo2 (R-spondin 2)
- Ryk (receptor-like tyrosine kinase)
- Shh (sonic hedgehog signaling molecule)
- Smoc1 (SPARC related modular calcium binding 1)
- Vkorc1 (vitamin K epoxide reductase complex, subunit 1)
